Gene set: DG(18:0/0:0/14:1n5)
Species: Homo sapiens
Database: Harmonizome dataset HMDB Metabolites of Enzymes
Link: http://www.hmdb.ca/metabolites/HMDB56040
Set type: metabolite
Association: protein-metabolite associations by manual literature curation
Measurement: association by literature curation

Genes (108):
- RASGRP1 (RAS guanyl releasing protein 1)
- PLCE1 (phospholipase C epsilon 1)
- PRKCA (protein kinase C alpha)
- PRKCQ (protein kinase C theta)
- PLCG1 (phospholipase C gamma 1)
- AWAT1 (acyl-CoA wax alcohol acyltransferase 1)
- DAGLB (diacylglycerol lipase beta)
- PLEKHM1 (pleckstrin homology and RUN domain containing M1)
- AKAP13 (A-kinase anchoring protein 13)
- PRKD2 (protein kinase D2)
- PGS1 (phosphatidylglycerophosphate synthase 1)
- LIPG (lipase G, endothelial type)
- BRAF (B-Raf proto-oncogene, serine/threonine kinase)
- GMIP (GEM interacting protein)
- DGKB (diacylglycerol kinase beta)
- LIPE (lipase E, hormone sensitive type)
- PRKD3 (protein kinase D3)
- ARHGAP29 (Rho GTPase activating protein 29)
- DGKH (diacylglycerol kinase eta)
- TNS2 (tensin 2)
- UNC13A (unc-13 homolog A)
- SGMS1 (sphingomyelin synthase 1)
- ROCK1 (Rho associated coiled-coil containing protein kinase 1)
- ARHGEF28 (Rho guanine nucleotide exchange factor 28)
- DAGLA (diacylglycerol lipase alpha)
- PLCZ1 (phospholipase C zeta 1)
- TRPC7 (transient receptor potential cation channel subfamily C member 7)
- TRPC6 (transient receptor potential cation channel subfamily C member 6)
- DGAT2L6 (diacylglycerol O-acyltransferase 2 like 6)
- CDC42BPB (CDC42 binding protein kinase beta)
- CDC42BPA (CDC42 binding protein kinase alpha)
- PNPLA3 (patatin like domain 3, 1-acylglycerol-3-phosphate O-acyltransferase)
- LPL (lipoprotein lipase)
- PRKCH (protein kinase C eta)
- MOGAT1 (monoacylglycerol O-acyltransferase 1)
- ROCK2 (Rho associated coiled-coil containing protein kinase 2)
- PLCD4 (phospholipase C delta 4)
- CIT (citron rho-interacting serine/threonine kinase)
- PRKCI (protein kinase C iota)
- DGKQ (diacylglycerol kinase theta)
- PLCD1 (phospholipase C delta 1)
- PITPNM1 (phosphatidylinositol transfer protein membrane associated 1)
- PLCH1 (phospholipase C eta 1)
- RASGRP4 (RAS guanyl releasing protein 4)
- MOGAT3 (monoacylglycerol O-acyltransferase 3)
- PNPLA2 (patatin like domain 2, triacylglycerol lipase)
- DGKD (diacylglycerol kinase delta)
- SGMS2 (sphingomyelin synthase 2)
- KSR2 (kinase suppressor of ras 2)
- CDIPT (CDP-diacylglycerol--inositol 3-phosphatidyltransferase)
- SLC27A1 (solute carrier family 27 member 1)
- PRKD1 (protein kinase D1)
- RAPGEF2 (Rap guanine nucleotide exchange factor 2)
- PRKCE (protein kinase C epsilon)
- PLPP3 (phospholipid phosphatase 3)
- PLEKHM3 (pleckstrin homology domain containing M3)
- PNLIPRP3 (pancreatic lipase related protein 3)
- AWAT2 (acyl-CoA wax alcohol acyltransferase 2)
- PLCG2 (phospholipase C gamma 2)
- CDS1 (CDP-diacylglycerol synthase 1)
- VAV3 (vav guanine nucleotide exchange factor 3)
- CDC42BPG (CDC42 binding protein kinase gamma)
- ARAF (A-Raf proto-oncogene, serine/threonine kinase)
- CEL (carboxyl ester lipase)
- ARHGEF2 (Rho/Rac guanine nucleotide exchange factor 2)
- PLCB3 (phospholipase C beta 3)
- UNC13B (unc-13 homolog B)
- UNC13C (unc-13 homolog C)
- AGK (acylglycerol kinase)
- PRKCB (protein kinase C beta)
- TRPC3 (transient receptor potential cation channel subfamily C member 3)
- GAL3ST1 (galactose-3-O-sulfotransferase 1)
- RAF1 (Raf-1 proto-oncogene, serine/threonine kinase)
- DEF8 (differentially expressed in FDCP 8 homolog)
- PLCD3 (phospholipase C delta 3)
- RASGRP2 (RAS guanyl releasing protein 2)
- PRKCZ (protein kinase C zeta)
- RASSF1 (Ras association domain family member 1)
- VAV2 (vav guanine nucleotide exchange factor 2)
- PNLIPRP1 (pancreatic lipase related protein 1)
- STAC3 (SH3 and cysteine rich domain 3)
- PLCB2 (phospholipase C beta 2)
- DGKK (diacylglycerol kinase kappa)
- PRKCD (protein kinase C delta)
- PNPLA4 (patatin like domain 4, phospholipase and triacylglycerol lipase)
- LIPC (lipase C, hepatic type)
- PLCB4 (phospholipase C beta 4)
- DGKE (diacylglycerol kinase epsilon)
- LIPF (lipase F, gastric type)
- PNLIPRP2 (pancreatic lipase related protein 2 (gene/pseudogene))
- CDS2 (CDP-diacylglycerol synthase 2)
- DGKG (diacylglycerol kinase gamma)
- DGAT2 (diacylglycerol O-acyltransferase 2)
- DGAT1 (diacylglycerol O-acyltransferase 1)
- PLCB1 (phospholipase C beta 1)
- MYO9B (myosin IXB)
- PLPP2 (phospholipid phosphatase 2)
- PCYT1A (phosphate cytidylyltransferase 1A, choline)
- DGKI (diacylglycerol kinase iota)
- PRKCG (protein kinase C gamma)
- KSR1 (kinase suppressor of ras 1)
- PLPP1 (phospholipid phosphatase 1)
- PLCH2 (phospholipase C eta 2)
- PNLIP (pancreatic lipase)
- CHPT1 (choline phosphotransferase 1)
- ARHGAP45 (Rho GTPase activating protein 45)
- DGKA (diacylglycerol kinase alpha)
- MOGAT2 (monoacylglycerol O-acyltransferase 2)
